Gene set: PMC3198893__F5
Species: Homo sapiens
Database: Harmonizome dataset PFOCR Pathway Figure Associations 2024
Description: One of the networks of genes strongly induced in dendritic cells but less so, unchanged, or suppressed in macrophages (Pathway Figure Optical Character Recognition, )
Study: PMC3198893
Link: https://pfocr.wikipathways.org/figures/PMC3198893__F5.html
Set type: pathway
Association: protein-pathway associations extracted from figures in published literature
Measurement: association by literature curation

Genes (8):
- HNF4A (hepatocyte nuclear factor 4 alpha)
- EWSR1 (EWS RNA binding protein 1)
- TRAF2 (TNF receptor associated factor 2)
- RNF4 (ring finger protein 4)
- PPM1J (protein phosphatase, Mg2+/Mn2+ dependent 1J)
- MC2R (melanocortin 2 receptor)
- FSHR (follicle stimulating hormone receptor)
- PPP1R10 (protein phosphatase 1 regulatory subunit 10)
